Pathway: Notch signaling pathway
Species: Mus musculus
Database: NCI-Nature Pathway Interaction Database, Enrichment Map gene sets
Note: members projected from human orthologs

Genes (56):
- Maml2 (mastermind like transcriptional coactivator 2)
- Rbbp8 (retinoblastoma binding protein 8, endonuclease)
- Ep300 (E1A binding protein p300)
- Dll4 (delta like canonical Notch ligand 4)
- Skp1 (S-phase kinase-associated protein 1)
- Numb (NUMB endocytic adaptor protein)
- Dll1 (delta like canonical Notch ligand 1)
- Cntn6 (contactin 6)
- Mycbp (MYC binding protein)
- Il4 (interleukin 4)
- Gata3 (GATA binding protein 3)
- Dlk1 (delta like non-canonical Notch ligand 1)
- Rbpj (recombination signal binding protein for immunoglobulin kappa J region)
- Notch4 (notch 4)
- Ptcra (pre T cell antigen receptor alpha)
- Cbl (Cbl proto-oncogene)
- Furin (furin, paired basic amino acid cleaving enzyme)
- Ncor1 (nuclear receptor co-repressor 1)
- Btrc (beta-transducin repeat containing protein)
- Ncstn (nicastrin)
- Rab11a (RAB11A, member RAS oncogene family)
- Notch2 (notch 2)
- Hdac1 (histone deacetylase 1)
- Fbxw7 (F-box and WD-40 domain protein 7)
- Eps15 (EGFR pathway substrate 15)
- Jag2 (jagged 2)
- Mfap2 (microfibrillar-associated protein 2)
- Maml1 (mastermind like transcriptional coactivator 1)
- Neurl1a (neuralized E3 ubiquitin protein ligase 1A)
- Ncor2 (nuclear receptor co-repressor 2)
- Dll3 (delta like canonical Notch ligand 3)
- Mfap5 (microfibrillar associated protein 5)
- Itch (itchy, E3 ubiquitin protein ligase)
- Kdm1a (lysine (K)-specific demethylase 1A)
- Adam10 (a disintegrin and metallopeptidase domain 10)
- Adam12 (ADAM metallopeptidase domain 12)
- Yy1 (YY1 transcription factor)
- Cntn1 (contactin 1)
- Mib1 (MIB E3 ubiquitin protein ligase 1)
- Cul1 (cullin 1)
- Aph1b (aph1 homolog B, gamma secretase subunit)
- Skp2 (S-phase kinase-associated protein 2)
- Dner (delta/notch-like EGF repeat containing)
- Ccnd1 (cyclin D1)
- Notch1 (notch 1)
- Ctbp1 (C-terminal binding protein 1)
- Jag1 (jagged 1)
- Cdkn1a (cyclin dependent kinase inhibitor 1A)
- Spen (spen family transcription repressor)
- Mark2 (MAP/microtubule affinity regulating kinase 2)
- Notch3 (notch 3)
- Dnm1 (dynamin 1)
- Eno1b (enolase 1B, retrotransposed)
- Myc (Myc proto-oncogene, bHLH transcription factor)
- Lnx1 (ligand of numb-protein X 1)
- Dtx1 (deltex 1, E3 ubiquitin ligase)
